# Hypocalcemia

Organism: Homo sapiens
Source: Human Phenotype Ontology gene annotations

The concentration of calcium in the blood circulation is below the lower limit of normal.

Genes with this phenotype in their diseases (83):
- CLCN7 (Cl-/H+ antiporter 7): Autosomal recessive malignant osteopetrosis (ORPHA:667, occasional); Intermediate osteopetrosis (ORPHA:210110); Albers-Schönberg osteopetrosis (ORPHA:53, occasional)
- PIK3C2A (phosphatidylinositol-4-phosphate 3-kinase catalytic subunit type 2 alpha): oculocerebrodental syndrome (OMIM:618440); Oculoskeletodental syndrome (ORPHA:557003, occasional)
- CSF1R (colony stimulating factor 1 receptor): brain abnormalities, neurodegeneration, and dysosteosclerosis (OMIM:618476, very rare)
- CCBE1 (collagen and calcium binding EGF domains 1): Hennekam syndrome (ORPHA:2136, occasional)
- CYP27B1 (cytochrome P450 family 27 subfamily B member 1): vitamin D-dependent rickets, type 1A (OMIM:264700, 5/5); Hypocalcemic vitamin D-dependent rickets (ORPHA:289157, obligate)
- RMRP (RNA component of mitochondrial RNA processing endoribonuclease): Cartilage-hair hypoplasia (ORPHA:175, very frequent)
- DGCR6 (DiGeorge syndrome critical region gene 6): velocardiofacial syndrome (OMIM:192430, 5/38)
- LPIN1 (lipin 1): Genetic recurrent myoglobinuria (ORPHA:99845, occasional)
- HADHB (hydroxyacyl-CoA dehydrogenase trifunctional multienzyme complex subunit beta): Mitochondrial trifunctional protein deficiency (ORPHA:746, frequent)
- FAM111A (FAM111 trypsin like peptidase A): osteocraniostenosis (OMIM:602361, 5/5); autosomal dominant Kenny-Caffey syndrome (OMIM:127000, 3/3)
- PLVAP (plasmalemma vesicle associated protein): diarrhea 10, protein-losing enteropathy type (OMIM:618183)
- DGCR2 (DiGeorge syndrome critical region gene 2): velocardiofacial syndrome (OMIM:192430, 5/38)
- AP1S3 (adaptor related protein complex 1 subunit sigma 3): Generalized pustular psoriasis (ORPHA:247353, occasional)
- DGCR8 (DGCR8 microprocessor complex subunit): velocardiofacial syndrome (OMIM:192430, 5/38)
- RRAGD (Ras related GTP binding D): hypomagnesemia 7, renal, with or without dilated cardiomyopathy (OMIM:620152, 4/9); Kidney tubulopathy-dilated cardiomyopathy syndrome (ORPHA:73224, very frequent)
- CLDN16 (claudin 16): renal hypomagnesemia 3 (OMIM:248250, 8/13)
- PTH (parathyroid hormone): hypoparathyroidism, familial isolated 1 (OMIM:146200, 2/2)
- ORAI1 (ORAI calcium release-activated calcium modulator 1): myopathy, tubular aggregate, 2 (OMIM:615883, 5/5)
- PLEKHM1 (pleckstrin homology and RUN domain containing M1): Intermediate osteopetrosis (ORPHA:210110)
- CA2 (carbonic anhydrase 2): Osteopetrosis with renal tubular acidosis (ORPHA:2785, frequent)
- ADAMTS3 (ADAM metallopeptidase with thrombospondin type 1 motif 3): Hennekam syndrome (ORPHA:2136, occasional)
- JMJD1C (jumonji domain containing 1C): 22q11.2 deletion syndrome (ORPHA:567, frequent)
- CACNA1C (calcium voltage-gated channel subunit alpha1 C): Timothy syndrome (OMIM:601005, 6/17)
- PREPL (prolyl endopeptidase like): 2p21 microdeletion syndrome (ORPHA:163693, frequent)
- RFX7 (regulatory factor X7): intellectual developmental disorder, autosomal dominant 71, with behavioral abnormalities (OMIM:620330, 1/14)
- CTNS (cystinosin, lysosomal cystine transporter): Juvenile nephropathic cystinosis (ORPHA:411634, occasional)
- CAV1 (caveolin 1): congenital generalized lipodystrophy type 3 (OMIM:612526)
- CAMKMT (calmodulin-lysine N-methyltransferase): 2p21 microdeletion syndrome (ORPHA:163693, frequent)
- BTK (Bruton tyrosine kinase): X-linked agammaglobulinemia (ORPHA:47, frequent)
- GNB2 (G protein subunit beta 2): neurodevelopmental disorder with hypotonia and dysmorphic facies (OMIM:619503, 1/12)
- MT-CO3 (mitochondrially encoded cytochrome c oxidase III): Genetic recurrent myoglobinuria (ORPHA:99845, occasional)
- TCIRG1 (T cell immune regulator 1, ATPase H+ transporting V0 subunit a3): autosomal recessive osteopetrosis 1 (OMIM:259700, 3/6); Autosomal recessive malignant osteopetrosis (ORPHA:667, occasional); Intermediate osteopetrosis (ORPHA:210110)
- CHD7 (chromodomain helicase DNA binding protein 7): CHARGE syndrome (OMIM:214800)
- SLC3A1 (solute carrier family 3 member 1): 2p21 microdeletion syndrome (ORPHA:163693, frequent)
- SEC24C (SEC24 homolog C, COPII component): 22q11.2 deletion syndrome (ORPHA:567, frequent)
- COMT (catechol-O-methyltransferase): 22q11.2 deletion syndrome (ORPHA:567, frequent)
- GNAS-AS1 (GNAS antisense RNA 1): pseudohypoparathyroidism type 1B (OMIM:603233)
- RYR1 (ryanodine receptor 1): Exercise-induced malignant hyperthermia (ORPHA:466650, occasional)
- ACADVL (acyl-CoA dehydrogenase very long chain): Very long chain acyl-CoA dehydrogenase deficiency (ORPHA:26793, very rare)
- IFT122 (intraflagellar transport 122): cranioectodermal dysplasia 1 (OMIM:218330)
- CYP2R1 (cytochrome P450 family 2 subfamily R member 1): vitamin D hydroxylation-deficient rickets, type 1B (OMIM:600081, 1/1); Hypocalcemic vitamin D-dependent rickets (ORPHA:289157, obligate)
- GATA3 (GATA binding protein 3): Hypoparathyroidism-sensorineural deafness-renal disease syndrome (ORPHA:2237, frequent)
- FOXP3 (forkhead box P3): Immune dysregulation-polyendocrinopathy-enteropathy-X-linked syndrome (ORPHA:37042, occasional)
- IVD (isovaleryl-CoA dehydrogenase): Isovaleric acidemia (ORPHA:33, occasional)
- FOCAD (focadhesin): liver disease, severe congenital (OMIM:619991, 1/14)
- CASR (calcium sensing receptor): Autosomal dominant hypocalcemia (ORPHA:428, very frequent); autosomal dominant hypocalcemia 1 (OMIM:601198, 41/41)
- ATP6V1B1 (ATPase H+ transporting V1 subunit B1): renal tubular acidosis, distal, 2, with progressive sensorineural hearing loss (OMIM:267300, 1/1)
- OBSCN (obscurin, cytoskeletal calmodulin and titin-interacting RhoGEF): Genetic recurrent myoglobinuria (ORPHA:99845, occasional)
- GEMIN4 (gem nuclear organelle associated protein 4): neurodevelopmental disorder with microcephaly, cataracts, and renal abnormalities (OMIM:617913, 1/3)
- SLC4A1 (solute carrier family 4 member 1 (Diego blood group)): autosomal dominant distal renal tubular acidosis (OMIM:179800)
- PPM1B (protein phosphatase, Mg2+/Mn2+ dependent 1B): 2p21 microdeletion syndrome (ORPHA:163693, frequent)
- ALG12 (ALG12 alpha-1,6-mannosyltransferase): ALG12-congenital disorder of glycosylation (OMIM:607143, 1/1)
- ARVCF (ARVCF delta catenin family member): 22q11.2 deletion syndrome (ORPHA:567, frequent)
- UBR1 (ubiquitin protein ligase E3 component n-recognin 1): Johanson-Blizzard syndrome (OMIM:243800)
- SNX10 (sorting nexin 10): Autosomal recessive malignant osteopetrosis (ORPHA:667, occasional)
- ESS2 (ess-2 spliceosome associated protein): velocardiofacial syndrome (OMIM:192430, 5/38)
- HLA-DQA1 (major histocompatibility complex, class II, DQ alpha 1): celiac disease (OMIM:212750)
- SLC12A3 (solute carrier family 12 member 3): Gitelman syndrome (ORPHA:358, occasional)
- TNFSF11 (TNF superfamily member 11): Autosomal recessive malignant osteopetrosis (ORPHA:667, occasional)
- HADHA (hydroxyacyl-CoA dehydrogenase trifunctional multienzyme complex subunit alpha): Mitochondrial trifunctional protein deficiency (ORPHA:746, frequent)
- TRPM6 (transient receptor potential cation channel subfamily M member 6): intestinal hypomagnesemia 1 (OMIM:602014, 5/5)
- GCM2 (GCM transcription factor 2): hypoparathyroidism, familial isolated, 2 (OMIM:618883, 2/3); Familial isolated hypoparathyroidism due to agenesis of parathyroid gland (ORPHA:2239, obligate)
- HLA-DQB1 (major histocompatibility complex, class II, DQ beta 1): celiac disease (OMIM:212750)
- GNA11 (G protein subunit alpha 11): Autosomal dominant hypocalcemia (ORPHA:428, very frequent); autosomal dominant hypocalcemia 2 (OMIM:615361, 2/2)
- MT-CO1 (mitochondrially encoded cytochrome c oxidase I): Genetic recurrent myoglobinuria (ORPHA:99845, occasional)
- STX16 (syntaxin 16): Pseudohypoparathyroidism type 1B (ORPHA:94089, very frequent); pseudohypoparathyroidism type 1B (OMIM:603233)
- USP53 (ubiquitin specific peptidase 53): cholestasis, progressive familial intrahepatic, 7, with or without hearing loss (OMIM:619658, 2/3)
- GP1BB (glycoprotein Ib platelet subunit beta): 22q11.2 deletion syndrome (ORPHA:567, frequent)
- OSTM1 (osteoclastogenesis associated transmembrane protein 1): Autosomal recessive malignant osteopetrosis (ORPHA:667, occasional); autosomal recessive osteopetrosis 5 (OMIM:259720)
- RREB1 (ras responsive element binding protein 1): 22q11.2 deletion syndrome (ORPHA:567, frequent)
- FARSB (phenylalanyl-tRNA synthetase subunit beta): Rajab interstitial lung disease with brain calcifications 1 (OMIM:613658, 1/1)
- FAT4 (FAT atypical cadherin 4): Hennekam syndrome (ORPHA:2136, occasional)
- TBCE (tubulin folding cofactor E): Sanjad-Sakati syndrome (ORPHA:2323, very frequent); hypoparathyroidism-retardation-dysmorphism syndrome (OMIM:241410, 1/1); autosomal recessive Kenny-Caffey syndrome (OMIM:244460); 1 more
- FBXO22 (F-box protein 22): Tayoun-Maawali syndrome (OMIM:621184, 2/15)
- IL36RN (interleukin 36 receptor antagonist): Generalized pustular psoriasis (ORPHA:247353, occasional)
- GNAS (GNAS complex locus): Pseudohypoparathyroidism type 1B (ORPHA:94089, very frequent); pseudohypoparathyroidism type 1B (OMIM:603233); pseudohypoparathyroidism type 1C (OMIM:612462, 5/6); 3 more
- CLCNKB (chloride voltage-gated channel Kb): Gitelman syndrome (ORPHA:358, occasional)
- CYP3A4 (cytochrome P450 family 3 subfamily A member 4): vitamin D-dependent rickets, type 3 (OMIM:619073)
- FGF23 (fibroblast growth factor 23): Autosomal dominant hypophosphatemic rickets (ORPHA:89937, very rare)
- TBX1 (T-box transcription factor 1): 22q11.2 deletion syndrome (ORPHA:567, frequent); DiGeorge syndrome (OMIM:188400); velocardiofacial syndrome (OMIM:192430, 5/38)
- HIRA (histone cell cycle regulator): 22q11.2 deletion syndrome (ORPHA:567, frequent)
- UFD1 (ubiquitin recognition factor in ER associated degradation 1): 22q11.2 deletion syndrome (ORPHA:567, frequent)
- VDR (vitamin D receptor): Hypocalcemic vitamin D-resistant rickets (ORPHA:93160, very frequent)

Genes in whose patients this phenotype was looked for and not seen (1):
- MIR140 (microRNA 140): spondyloepiphyseal dysplasia, nishimura type (OMIM:618618, 0/3)

Identifier: HP:0002901
Synonyms: Decreased calcium(2+) concentration; Decreased calcium(2+) level; Decreased calcium(2+) level in blood; Hypocalcaemia; Low blood calcium levels; Reduced calcium(2+) concentration
Parent terms: is a Abnormal circulating calcium concentration
